Organism: Rattus norvegicus
Source: Alliance of Genome Resources disease annotations
Evidence codes: IEA electronic annotation

Associated genes (1):
- Tp63 (tumor protein p63): implicated via orthology, IEA based on TP63 (Hsa), Trp63 (Mmu)

Disease: ankyloblepharon-ectodermal defects-cleft lip/palate syndrome
An ectodermal dysplasia that is characterized by ankyloblepharon filiforme adnatum and cleft lip and palate, and that has material basis in heterozygous mutation in the tumor protein p63 (TP63) gene on chromosome 3q27.
Identifier: DOID:0090119
Synonyms: AEC syndrome; ANKYLOBLEPHARON-ECTODERMAL DEFECTS-CLEFT LIP/PALATE; Ankyloblepharon-Ectodermal Defects-Cleft Lip and Palate Syndrome; Ankyloblepharon-Ectodermal Defects-Cleft Lip-Cleft Palate; Hay-Wells syndrome; Hay-Wells syndrome dominant form
Parent terms: is a autosomal dominant disease; is a ectodermal dysplasia; is a cleft palate; is a Eye Abnormalities; is a cleft lip
